Organism: Caenorhabditis elegans
Source: Gene Ontology annotations
Aspect: biological process
Evidence codes: NAS non-traceable author statement

Genes annotated directly (1):
- ceh-37 (Homeobox domain-containing protein;Homeobox protein ceh-37): involved in, NAS PMID:12711598

Further genes annotated to more specific terms (25):
- rfs-1 (RAD51-like protein 1)
- pif-1 (ATP-dependent DNA helicase;ATP-dependent DNA helicase PIF1)
- mrt-1 (5' exonuclease Apollo)
- T19C9.10 (ATP-dependent DNA helicase)
- garr-1 (putative H/ACA ribonucleoprotein complex subunit 1-like protein)
- pot-2 (Protection of telomeres homolog 2)
- R03H10.6 (Replication protein A OB domain-containing protein)
- atl-1 (Serine/threonine-protein kinase ATR;non-specific serine/threonine protein kinase)
- rad-50 (DNA repair protein rad-50;Zinc-hook domain-containing protein)
- cku-70 (Ku domain-containing protein)
- cku-80 (ATP-dependent DNA helicase II subunit 2;Ku C-terminal domain-containing protein;Ku_PK_bind domain-containing protein)
- rif-1.2 (BRCT domain-containing protein)
- clk-2
- mrt-2 (Cell cycle checkpoint protein RAD1 homolog mrt-2)
- rpa-1 (putative replication factor A 73 kDa subunit)
- mre-11 (Double-strand break repair protein mre-11)
- R03H10.7 (Replication protein A OB domain-containing protein)
- C11G6.2 (ATP-dependent DNA helicase)
- dog-1 (Helicase ATP-binding domain-containing protein)
- rtel-1
- wrn-1 (ATP-dependent helicase wrn-1)
- rif-1.1 (CID domain-containing protein)
- Y116F11A.1 (ATP-dependent DNA helicase)
- trt-1 (Telomerase reverse transcriptase)
- pot-1 (Protection of telomeres homolog 1)

GO term: telomere organization
A process that is carried out at the cellular level which results in the assembly, arrangement of constituent parts, or disassembly of telomeres, terminal regions of a linear chromosome that include the telomeric DNA repeats and associated proteins.
Identifier: GO:0032200
Synonyms: chromosome organization, telomeric; organization of chromosome, telomeric region; telomere organisation
Parent terms: is a chromosome organization
Child terms with annotated genes: telomere maintenance (26)
